microRNA set: PTPMT1
Species: Homo sapiens
Database: miEAA, miRTarBase mature

microRNAs (4):
- hsa-miR-186-5p
- hsa-miR-1-3p
- hsa-miR-744-5p
- hsa-miR-375-3p
